Disease: spinocerebellar ataxia 11
Species: Homo sapiens
Database: Alliance of Genome Resources disease annotations
Description: An autosomal dominant cerebellar ataxia that is characterized by ataxia, nystagmus, pyramidal abnormalities and peripheral neuropathy, has material basis in mutation in the TTBK2 gene.
Identifier: DOID:0050961
Synonyms: SCA11; spinocerebellar ataxia type 11; TTBK2-related condition
Parent terms: is a autosomal dominant cerebellar ataxia
Evidence codes: IAGP association of genotype and phenotype

Associated genes (1):
- TTBK2 (tau tubulin kinase 2): implicated, IAGP
